GO0002309 t cell proliferation involved in immune response
Mus musculus, miEAA, miRWalk GO mature

microRNAs (1):
mmu-miR-1a-3p
